Gene list: PMC5189935-pmed.1002201.s013.xlsx-HR HER2- Amplification-17Q21 33 1 ERBB2
Species: Homo sapiens
Database: Enrichr library Rummagene kinases
Study: PMC5189935
Set type: gene sets mined from supplementary tables of open-access papers
Resource: https://rummagene.com/

Genes (36):
ABCC3, ABI3, ACSF2, ANKRD40, B4GALNT2, CACNA1G, CHAD, COL1A1, DLX3, DLX4, EME1, EPN3, FAM117A, GNGT2, IGF2BP1, ITGA3, KAT7, LRRC59, MRPL27, MYCBPAP, NGFR, NXPH3, PDK2, PHB1, PHOSPHO1,
PPP1R9B, RSAD1, SAMD14, SGCA, SLC35B1, SPATA20, SPOP, TAC4, TMEM92, XYLT2, ZNF652
